positive regulation of glomerulus development (GO:0090193)
Mus musculus, miEAA, GO Annotations indirect mature

microRNAs (3):
mmu-miR-200c-3p, mmu-miR-30e-5p, mmu-miR-499-5p
